tetrahydrofolate interconversion
Canis lupus familiaris, Gene Ontology annotations

The chemical reactions and pathways by which one-carbon (C1) units are transferred between tetrahydrofolate molecules, to synthesize other tetrahydrofolate molecules.

Identifier: GO:0035999
Synonyms: folate cycle; folate transformations
Parent terms: is a one-carbon metabolic process; is a tetrahydrofolate biosynthetic process
Aspect: biological process
Evidence codes: IBA biological aspect of ancestor; IEA electronic annotation

Genes annotated directly: involved in, IEA (7):
A0A8I3S643, A0A8I3MZN5, MTHFD1L, SHMT1, ALDH1L1, MTHFR, SHMT2

Genes annotated directly: involved in, IBA; IEA (5):
- MTHFD2L (methylenetetrahydrofolate dehydrogenase (NADP+ dependent) 2 like)
- MTHFD2 (methylenetetrahydrofolate dehydrogenase (NADP+ dependent) 2, methenyltetrahydrofolate cyclohydrolase)
- MTHFD1 (methylenetetrahydrofolate dehydrogenase, cyclohydrolase and formyltetrahydrofolate synthetase 1)
- MTHFS (methenyltetrahydrofolate synthetase)
- A0A8I3SBH2
